Therapeutic Target Database, clinical trial target

Drugs by highest clinical status
Phase 2: XEN-402 (inhibitor); PF-05089771 (blocker); BIIB074 (inhibitor)
Phase 1: BIIB095 (inhibitor); GDC0310 (inhibitor); DSP-3905 (inhibitor); PF-05241328 (inhibitor); DWJ-208 (antagonist); RG7893 (inhibitor); PF-05186462 (inhibitor); CC8464 (inhibitor); DSP-2230 (inhibitor)
Patented: Cyclopropyl-spiro piperidine derivative 4 (blocker); Cyclopropyl-spiro piperidine derivative 3 (blocker); Benzene sulfonamide derivative 9 (blocker); Methylsulfonylbenzamide derivative 2 (inhibitor); Cyclopropyl-spiro piperidine derivative 1 (blocker); Tarizine derivative 1 (inhibitor); Aryl carboxamide derivative 4 (inhibitor); Cyclopropyl-spiro piperidine derivative 2 (blocker); Benzene sulfonamide derivative 11 (inhibitor); Benzene sulfonamide derivative 12 (inhibitor); Pyrrolo-benzo-diazine derivative 1 (blocker); Enzoxazolinone sulfonamide derivative 1 (blocker); Benzene sulfonamide derivative 15 (blocker); Pyrimidine derivative 1 (blocker); Pyrrolo-pyridinone derivative 6 (inhibitor); Pyrrolo-pyridinone derivative 5 (inhibitor); Dihydrobenzoxazine and tetrahydroquinoxaline sulfonamide derivative 1 (blocker); Aryl carboxamide derivative 1 (inhibitor); Aryl carboxamide derivative 2 (inhibitor)
Discontinued in Phase 2: Corus 1030 (modulator); SIPATRIGINE (inhibitor)
Discontinued in Phase 1: V-102862 (inhibitor)
Investigative: N-Me-aminopyrimidinone 9 (inhibitor (gating inhibitor)); 4-(2'-(trifluoromethoxy)biphenyl-3-yl)thiazole (inhibitor); 4-(2'-(trifluoromethoxy)biphenyl-3-yl)oxazole (inhibitor); 4-(2'-(trifluoromethyl)biphenyl-3-yl)oxazole (inhibitor); XEN-907 (inhibitor); pyrrolopyrimidine 48 (blocker (channel blocker)); batrachotoxin (activator); veratridine (activator)

Function: Assuming opened or closed conformations in response to the voltage difference across the membrane, the protein forms a sodium-selective channel through which Na(+) ions may pass in accordance with their electrochemical gradient. It is a tetrodotoxin-sensitive Na(+) channel isoform. Plays a role in pain mechanisms, especially in the development of inflammatory pain. Mediates the voltage-dependent sodium ion permeability of excitable membranes.
Class: Voltage-gated ion channel
Synonyms: hNE-Na; Voltage-gated sodium channel subunit alpha Nav1.7; Sodium channel proteintype IX subunit alpha; Sodium channel proteintype 9 subunit alpha; Sodium channel protein type IX subunit alpha; Sodium channel protein type 9 subunit alpha; Peripheral sodium channel 1; PN1; Neuroendocrine sodium channel; NENA
Gene: SCN9A
Target: Voltage-gated sodium channel alpha Nav1.7 (SCN9A)
